Yaba monkey tumor virus RNA polymerase subunit
Homo sapiens, Enrichr library Virus-Host PPI P-HIPSTer 2020

Set type: human proteins that interact, or are predicted to interact, with a virus or viral protein
Resource: http://phipster.org/

Genes (53):
LILRB2, CBX8, MEX3C, RBL1, ANTXRL, DAAM1, FMNL1, SRC, EVL, HSPA5, CD8A, UBC, STAT1, TARS1, RB1, APP, ESR1, BAG3, HSP90AA1, WASF1, STAT3, TRIM28, YLPM1, TRIB3, DIDO1,
VCAM1, ARRB2, B2M, FN1, CTNNB1, TP53, ARHGEF4, ENAH, NFATC4, LILRB1, NPNT, ARHGEF11, PDE4D, GRB2, EP300, FASLG, DIAPH1, HSP90AB1, RBL2, ESPN, PSMD1, VARS1, PALLD, PRSS3, VCPIP1,
PFAS, EZR, SRPK2
